Transcription factor: RELA (RELA proto-oncogene, NF-kB subunit)
Species: Homo sapiens
Database: TransmiR v3, ChIP-seq

Level 1: binding at a predicted promoter (513):
hsa-mir-3125, hsa-mir-6132, hsa-mir-4679-2, hsa-mir-4323, hsa-mir-603, hsa-mir-5699, hsa-mir-9718, hsa-mir-887, hsa-mir-4526, hsa-mir-6717, hsa-mir-4285, hsa-mir-12135, hsa-let-7b, hsa-mir-380, hsa-mir-9903, hsa-mir-4497, hsa-mir-8062, hsa-mir-1470, hsa-mir-4522, hsa-mir-873, hsa-mir-4764, hsa-mir-125b-1, hsa-mir-6724-4, hsa-mir-211, hsa-mir-8082,
hsa-mir-548aq, hsa-mir-1197, hsa-mir-4711, hsa-mir-4463, hsa-mir-4539, hsa-mir-1225, hsa-mir-7849, hsa-mir-4794, hsa-mir-3151, hsa-mir-5692a-2, hsa-mir-12114, hsa-mir-4271, hsa-mir-4736, hsa-mir-921, hsa-mir-4803, hsa-mir-548z, hsa-mir-596, hsa-mir-154, hsa-mir-661, hsa-mir-8059, hsa-mir-12117, hsa-mir-3658, hsa-mir-4667, hsa-mir-6080, hsa-mir-146b,
hsa-mir-4708, hsa-mir-4464, hsa-mir-3913-1, hsa-mir-5188, hsa-mir-9986, hsa-mir-874, hsa-mir-10a, hsa-mir-329-2, hsa-mir-642a, hsa-mir-4429, hsa-mir-5691, hsa-mir-4761, hsa-mir-4508, hsa-mir-6724-2, hsa-mir-335, hsa-mir-3143, hsa-mir-11181, hsa-mir-3938, hsa-mir-4645, hsa-mir-4735, hsa-mir-4699, hsa-mir-7-3, hsa-mir-184, hsa-mir-4729, hsa-mir-409,
hsa-mir-451b, hsa-mir-1234, hsa-mir-4462, hsa-mir-1297, hsa-mir-3671, hsa-mir-1199, hsa-mir-606, hsa-mir-548t, hsa-mir-563, hsa-mir-3190, hsa-mir-1208, hsa-mir-4746, hsa-mir-411, hsa-mir-5696, hsa-mir-7973-1, hsa-mir-4687, hsa-mir-377, hsa-mir-150, hsa-mir-2276, hsa-mir-3124, hsa-mir-6777, hsa-mir-5194, hsa-mir-759, hsa-mir-642b, hsa-mir-6872,
hsa-mir-6730, hsa-mir-3160-1, hsa-mir-18a, hsa-mir-6131, hsa-mir-129-2, hsa-mir-1243, hsa-mir-451a, hsa-mir-7844, hsa-mir-561, hsa-mir-5681a, hsa-mir-670, hsa-mir-4725, hsa-mir-4486, hsa-mir-6504, hsa-mir-144, hsa-mir-938, hsa-mir-944, hsa-mir-365b, hsa-mir-323a, hsa-mir-6842, hsa-mir-3188, hsa-mir-6505, hsa-mir-3199-1, hsa-mir-10392, hsa-mir-12122,
hsa-mir-3945, hsa-mir-200a, hsa-mir-8076, hsa-mir-12115, hsa-mir-648, hsa-mir-7973-2, hsa-mir-4521, hsa-mir-4279, hsa-mir-181d, hsa-mir-3196, hsa-mir-4488, hsa-mir-494, hsa-mir-4507, hsa-mir-9902-1, hsa-mir-4678, hsa-let-7a-3, hsa-mir-4441, hsa-mir-27b, hsa-mir-12121, hsa-mir-6731, hsa-mir-4660, hsa-mir-1260b, hsa-mir-4298, hsa-mir-3117, hsa-mir-4328,
hsa-mir-1302-10, hsa-mir-8086, hsa-mir-17, hsa-mir-128-2, hsa-mir-5190, hsa-mir-6859-2, hsa-mir-3160-2, hsa-mir-4294, hsa-mir-7846, hsa-mir-1206, hsa-mir-1972-1, hsa-mir-548aj-1, hsa-mir-718, hsa-mir-548s, hsa-mir-7848, hsa-mir-139, hsa-mir-8075, hsa-mir-5589, hsa-mir-10395, hsa-mir-548as, hsa-mir-190a, hsa-mir-5191, hsa-mir-197, hsa-mir-137, hsa-mir-3928,
hsa-mir-1184-1, hsa-mir-8079, hsa-mir-3194, hsa-mir-4737, hsa-mir-4796, hsa-mir-3919, hsa-mir-101-1, hsa-mir-4437, hsa-mir-3180-1, hsa-mir-133a-1, hsa-mir-6796, hsa-mir-497, hsa-mir-4420, hsa-mir-212, hsa-mir-3137, hsa-mir-10522, hsa-mir-379, hsa-mir-652, hsa-mir-422a, hsa-mir-4457, hsa-mir-4270, hsa-mir-3183, hsa-mir-3622a, hsa-mir-6127, hsa-mir-548bb,
hsa-mir-3178, hsa-mir-548p, hsa-mir-4776-2, hsa-mir-3665, hsa-mir-1538, hsa-mir-429, hsa-mir-3174, hsa-mir-1302-7, hsa-mir-6740, hsa-mir-3681, hsa-mir-4763, hsa-mir-12132, hsa-mir-6880, hsa-mir-564, hsa-mir-11401, hsa-mir-4640, hsa-mir-496, hsa-mir-4296, hsa-mir-12133, hsa-mir-568, hsa-mir-12127, hsa-mir-4790, hsa-mir-663a, hsa-mir-6773, hsa-mir-3910-1,
hsa-mir-9898, hsa-mir-3922, hsa-mir-10401, hsa-mir-5002, hsa-mir-4679-1, hsa-mir-5008, hsa-mir-4758, hsa-mir-3929, hsa-mir-320e, hsa-mir-132, hsa-mir-601, hsa-mir-9-1, hsa-mir-550b-2, hsa-mir-6510, hsa-mir-4537, hsa-mir-1183, hsa-mir-6511a-2, hsa-mir-1249, hsa-mir-4659b, hsa-mir-3198-1, hsa-mir-6073, hsa-mir-4726, hsa-mir-24-1, hsa-mir-4322, hsa-mir-330,
hsa-mir-2467, hsa-mir-3688-1, hsa-mir-758, hsa-mir-199b, hsa-mir-8052, hsa-mir-12128, hsa-mir-548au, hsa-mir-6529, hsa-mir-412, hsa-mir-7151, hsa-mir-5787, hsa-mir-3139, hsa-mir-6888, hsa-mir-1271, hsa-mir-548o, hsa-mir-193a, hsa-mir-1207, hsa-mir-5586, hsa-mir-5004, hsa-mir-598, hsa-mir-1231, hsa-mir-4514, hsa-mir-4728, hsa-mir-138-2, hsa-mir-19a,
hsa-mir-4472-2, hsa-mir-4492, hsa-mir-4698, hsa-mir-33b, hsa-mir-6724-3, hsa-mir-10399, hsa-mir-629, hsa-mir-6810, hsa-mir-12129, hsa-mir-4733, hsa-mir-6861, hsa-mir-6753, hsa-mir-1972-2, hsa-mir-5684, hsa-mir-3670-1, hsa-mir-1252, hsa-mir-10396b, hsa-mir-4442, hsa-mir-3675, hsa-mir-6788, hsa-mir-4430, hsa-mir-23c, hsa-mir-3668, hsa-mir-5093, hsa-mir-2392,
hsa-mir-4308, hsa-mir-4712, hsa-mir-12118, hsa-mir-4754, hsa-mir-3648-1, hsa-mir-4686, hsa-mir-3934, hsa-mir-181c, hsa-mir-3978, hsa-mir-543, hsa-mir-3129, hsa-mir-23b, hsa-mir-3155b, hsa-mir-12125, hsa-mir-6721, hsa-mir-876, hsa-mir-3170, hsa-mir-342, hsa-mir-4531, hsa-mir-4635, hsa-mir-7977, hsa-mir-1193, hsa-mir-10396a, hsa-mir-7150, hsa-mir-2355,
hsa-mir-607, hsa-mir-6076, hsa-mir-3154, hsa-mir-6770-2, hsa-mir-4310, hsa-mir-329-1, hsa-mir-6716, hsa-mir-1-2, hsa-mir-6512, hsa-mir-4260, hsa-mir-10398, hsa-mir-3529, hsa-mir-632, hsa-mir-10393, hsa-mir-5694, hsa-mir-219a-1, hsa-mir-3908, hsa-mir-200b, hsa-mir-204, hsa-mir-5703, hsa-mir-6724-1, hsa-mir-12131, hsa-mir-3180-5, hsa-mir-4659a, hsa-mir-3159,
hsa-mir-4773-1, hsa-mir-1301, hsa-mir-10526, hsa-mir-4256, hsa-mir-3180-3, hsa-mir-4710, hsa-mir-3171, hsa-mir-4784, hsa-mir-1302-2, hsa-mir-1205, hsa-mir-4425, hsa-mir-548h-5, hsa-mir-320b-1, hsa-mir-369, hsa-mir-4669, hsa-mir-3926-2, hsa-mir-548ad, hsa-mir-3168, hsa-mir-5580, hsa-mir-4734, hsa-mir-5693, hsa-mir-10525, hsa-mir-4632, hsa-mir-495, hsa-mir-4289,
hsa-mir-10400, hsa-mir-4665, hsa-mir-3688-2, hsa-mir-6726, hsa-mir-4674, hsa-mir-4524a, hsa-mir-3649, hsa-mir-1258, hsa-mir-3180-4, hsa-mir-8060, hsa-mir-9-3, hsa-mir-1229, hsa-mir-12136, hsa-mir-4278, hsa-mir-639, hsa-mir-6863, hsa-mir-936, hsa-mir-4440, hsa-mir-4262, hsa-mir-7112, hsa-mir-4802, hsa-mir-9500, hsa-mir-4768, hsa-mir-486-1, hsa-mir-604,
hsa-mir-559, hsa-mir-4695, hsa-mir-4530, hsa-mir-4740, hsa-mir-30a, hsa-mir-3197, hsa-mir-4793, hsa-mir-3927, hsa-mir-12130, hsa-mir-8078, hsa-mir-3913-2, hsa-mir-6859-4, hsa-mir-3678, hsa-mir-4520-2, hsa-mir-455, hsa-mir-1290, hsa-mir-3166, hsa-mir-4692, hsa-mir-548f-3, hsa-mir-9-2, hsa-mir-19b-1, hsa-mir-1237, hsa-mir-602, hsa-mir-1279, hsa-mir-1843,
hsa-mir-656, hsa-mir-5700, hsa-mir-4757, hsa-mir-3661, hsa-mir-6090, hsa-mir-4638, hsa-mir-4252, hsa-mir-6858, hsa-mir-10394, hsa-mir-141, hsa-mir-466, hsa-mir-4716, hsa-mir-492, hsa-mir-6077, hsa-mir-1302-3, hsa-mir-615, hsa-mir-10523, hsa-mir-2682, hsa-mir-551a, hsa-mir-20a, hsa-mir-6081, hsa-mir-541, hsa-mir-4477a, hsa-mir-4767, hsa-mir-10397,
hsa-mir-4439, hsa-mir-92a-1, hsa-mir-4773-2, hsa-mir-4267, hsa-mir-3648-2, hsa-mir-6782, hsa-mir-4436a, hsa-mir-5087, hsa-mir-6083, hsa-mir-4282, hsa-mir-2052, hsa-mir-3674, hsa-mir-4670, hsa-mir-942, hsa-mir-7845, hsa-mir-4783, hsa-mir-5092, hsa-mir-4499, hsa-mir-4471, hsa-mir-7152, hsa-mir-331, hsa-mir-4516, hsa-mir-3184, hsa-mir-6738, hsa-mir-4747,
hsa-mir-3972, hsa-mir-6784, hsa-mir-107, hsa-mir-6134, hsa-mir-3622b, hsa-mir-378h, hsa-mir-26a-1, hsa-mir-410, hsa-mir-3145, hsa-mir-4493, hsa-mir-3180-2, hsa-mir-200c, hsa-mir-9851, hsa-mir-5571, hsa-mir-3175, hsa-mir-550b-1, hsa-mir-219a-2, hsa-mir-299, hsa-mir-3664, hsa-mir-3650, hsa-mir-483, hsa-mir-195, hsa-mir-6129, hsa-mir-584, hsa-mir-1276,
hsa-mir-6785, hsa-mir-6761, hsa-mir-12119, hsa-mir-4538, hsa-mir-4694, hsa-mir-4505, hsa-mir-3660, hsa-mir-548d-2, hsa-mir-7854, hsa-mir-4732, hsa-mir-7850, hsa-mir-4276, hsa-mir-4672

Level 2: binding at a promoter supported by high-throughput data (657):
hsa-mir-6751, hsa-mir-6852, hsa-mir-491, hsa-mir-6866, hsa-mir-548at, hsa-mir-1287, hsa-mir-4751, hsa-mir-3155a, hsa-mir-3152, hsa-mir-3189, hsa-mir-4676, hsa-mir-4307, hsa-mir-3120, hsa-mir-4444-1, hsa-mir-378d-2, hsa-mir-6873, hsa-mir-3121, hsa-mir-3199-2, hsa-mir-4518, hsa-mir-6070, hsa-mir-26a-2, hsa-mir-4777, hsa-mir-4459, hsa-mir-6875, hsa-mir-3679,
hsa-mir-6079, hsa-mir-1248, hsa-mir-4756, hsa-mir-95, hsa-mir-4642, hsa-mir-6864, hsa-mir-935, hsa-mir-671, hsa-mir-4512, hsa-mir-556, hsa-let-7e, hsa-mir-6844, hsa-mir-6515, hsa-mir-941-2, hsa-mir-576, hsa-mir-3181, hsa-mir-185, hsa-mir-6843, hsa-mir-214, hsa-mir-4664, hsa-mir-6084, hsa-mir-16-1, hsa-mir-4315-2, hsa-mir-6789, hsa-mir-3939,
hsa-mir-6854, hsa-mir-3657, hsa-mir-4315-1, hsa-mir-3138, hsa-mir-760, hsa-mir-7111, hsa-mir-6833, hsa-mir-30e, hsa-mir-8077, hsa-mir-630, hsa-mir-3655, hsa-mir-199a-2, hsa-mir-7108, hsa-mir-7109, hsa-mir-362, hsa-mir-1469, hsa-mir-8055, hsa-mir-3153, hsa-mir-4723, hsa-mir-6757, hsa-mir-7703, hsa-mir-3179-1, hsa-mir-5697, hsa-mir-1227, hsa-mir-4435-2,
hsa-mir-4655, hsa-mir-6882, hsa-mir-7974, hsa-mir-6827, hsa-mir-6855, hsa-mir-25, hsa-mir-7114, hsa-mir-1289-1, hsa-mir-4304, hsa-mir-4438, hsa-mir-6891, hsa-mir-6728, hsa-mir-660, hsa-mir-4469, hsa-mir-4637, hsa-mir-637, hsa-mir-3128, hsa-mir-5091, hsa-mir-4452, hsa-mir-4506, hsa-mir-6511b-1, hsa-mir-4458, hsa-mir-6845, hsa-mir-4804, hsa-mir-3150a,
hsa-mir-6502, hsa-mir-7113, hsa-mir-548e, hsa-mir-4795, hsa-mir-4999, hsa-let-7c, hsa-mir-6733, hsa-mir-711, hsa-mir-125b-2, hsa-mir-6768, hsa-mir-4657, hsa-mir-499a, hsa-mir-339, hsa-mir-6865, hsa-mir-590, hsa-mir-6871, hsa-mir-101-2, hsa-mir-3163, hsa-mir-2116, hsa-mir-3134, hsa-mir-1254-1, hsa-mir-6741, hsa-mir-548a-3, hsa-mir-6755, hsa-mir-6886,
hsa-mir-6822, hsa-mir-593, hsa-mir-501, hsa-mir-3122, hsa-mir-4781, hsa-mir-548o-2, hsa-mir-6770-1, hsa-mir-3130-2, hsa-mir-4706, hsa-mir-4449, hsa-mir-548al, hsa-mir-4714, hsa-mir-6846, hsa-mir-643, hsa-mir-6133, hsa-let-7i, hsa-mir-96, hsa-mir-3944, hsa-mir-6812, hsa-mir-3926-1, hsa-mir-5687, hsa-mir-3136, hsa-mir-550a-1, hsa-mir-5584, hsa-mir-3146,
hsa-mir-181a-2, hsa-mir-544b, hsa-mir-6727, hsa-mir-4685, hsa-mir-4489, hsa-mir-6859-1, hsa-mir-588, hsa-mir-7107, hsa-mir-4738, hsa-mir-4668, hsa-mir-4523, hsa-mir-4496, hsa-mir-609, hsa-mir-3127, hsa-mir-6801, hsa-mir-125a, hsa-mir-6890, hsa-mir-5010, hsa-mir-6509, hsa-mir-4775, hsa-mir-4782, hsa-mir-6791, hsa-mir-613, hsa-mir-4677, hsa-mir-1282,
hsa-mir-1908, hsa-mir-4641, hsa-mir-3940, hsa-mir-301b, hsa-mir-6125, hsa-mir-583, hsa-mir-8072, hsa-mir-151a, hsa-mir-941-1, hsa-mir-6780a, hsa-mir-4482, hsa-mir-4749, hsa-mir-4648, hsa-mir-191, hsa-mir-6749, hsa-mir-99b, hsa-mir-6884, hsa-mir-6862-2, hsa-mir-4800, hsa-mir-4651, hsa-mir-6508, hsa-mir-4673, hsa-mir-484, hsa-mir-374b, hsa-mir-548aw,
hsa-mir-4646, hsa-mir-126, hsa-mir-22, hsa-mir-4779, hsa-mir-658, hsa-mir-8063, hsa-mir-2278, hsa-mir-6075, hsa-mir-6513, hsa-mir-6848, hsa-mir-7-1, hsa-mir-1291, hsa-mir-4769, hsa-mir-569, hsa-mir-580, hsa-mir-5587, hsa-mir-4654, hsa-mir-3173, hsa-mir-155, hsa-mir-4473, hsa-mir-941-4, hsa-mir-1302-4, hsa-mir-6781, hsa-mir-4639, hsa-mir-1256,
hsa-mir-6829, hsa-mir-6860, hsa-mir-4730, hsa-mir-6837, hsa-mir-548v, hsa-mir-3910-2, hsa-mir-548d-1, hsa-mir-1281, hsa-mir-7641-2, hsa-mir-3936, hsa-mir-1273g, hsa-mir-6799, hsa-mir-4742, hsa-mir-6819, hsa-mir-15a, hsa-mir-4434, hsa-mir-6877, hsa-mir-4720, hsa-mir-1537, hsa-mir-6776, hsa-mir-6849, hsa-mir-6756, hsa-mir-3064, hsa-mir-4681, hsa-mir-301a,
hsa-mir-4744, hsa-mir-6856, hsa-let-7a-1, hsa-mir-3960, hsa-mir-6797, hsa-mir-30c-1, hsa-mir-937, hsa-mir-374a, hsa-mir-7856, hsa-mir-3164, hsa-mir-149, hsa-mir-6752, hsa-mir-4519, hsa-mir-3115, hsa-mir-6762, hsa-mir-6892, hsa-mir-4467, hsa-mir-545, hsa-mir-2277, hsa-mir-6840, hsa-mir-4787, hsa-mir-4480, hsa-mir-449b, hsa-mir-1914, hsa-mir-222,
hsa-mir-3158-1, hsa-mir-3614, hsa-mir-3191, hsa-mir-4424, hsa-mir-6878, hsa-mir-6885, hsa-mir-146a, hsa-mir-6806, hsa-mir-4461, hsa-mir-147b, hsa-mir-106b, hsa-mir-6847, hsa-mir-6862-1, hsa-mir-765, hsa-mir-4534, hsa-mir-324, hsa-mir-3162, hsa-mir-6895, hsa-mir-6743, hsa-mir-7847, hsa-mir-24-2, hsa-mir-3192, hsa-mir-6763, hsa-mir-664a, hsa-mir-326,
hsa-mir-6835, hsa-mir-3909, hsa-mir-4786, hsa-mir-505, hsa-mir-3619, hsa-mir-182, hsa-mir-5090, hsa-mir-6826, hsa-mir-1200, hsa-mir-647, hsa-mir-4515, hsa-mir-500a, hsa-mir-4690, hsa-mir-1180, hsa-mir-26b, hsa-mir-4453, hsa-mir-16-2, hsa-mir-6821, hsa-mir-449c, hsa-mir-574, hsa-mir-1278, hsa-mir-571, hsa-mir-3621, hsa-mir-181b-2, hsa-mir-6516,
hsa-mir-3652, hsa-mir-6817, hsa-mir-8085, hsa-mir-7976, hsa-mir-627, hsa-mir-4423, hsa-mir-1909, hsa-mir-1233-1, hsa-mir-555, hsa-mir-762, hsa-mir-421, hsa-mir-5585, hsa-mir-4755, hsa-mir-6736, hsa-mir-4435-1, hsa-mir-449a, hsa-mir-4300, hsa-mir-635, hsa-mir-3140, hsa-mir-3651, hsa-mir-1910, hsa-mir-3620, hsa-mir-1204, hsa-mir-4633, hsa-mir-6783,
hsa-mir-3618, hsa-mir-4450, hsa-mir-340, hsa-mir-659, hsa-mir-6869, hsa-mir-1913, hsa-mir-2909, hsa-mir-221, hsa-mir-5695, hsa-mir-3935, hsa-mir-3654, hsa-mir-3917, hsa-mir-29c, hsa-mir-1304, hsa-mir-4470, hsa-mir-6879, hsa-mir-3165, hsa-mir-4259, hsa-mir-23a, hsa-mir-4785, hsa-mir-1255a, hsa-mir-3133, hsa-mir-933, hsa-mir-554, hsa-mir-100,
hsa-mir-616, hsa-mir-4709, hsa-mir-4741, hsa-mir-4765, hsa-mir-1285-1, hsa-mir-5692b, hsa-mir-4663, hsa-mir-6767, hsa-mir-5089, hsa-mir-550a-3, hsa-mir-4722, hsa-mir-548ac, hsa-mir-320b-2, hsa-mir-6805, hsa-mir-4727, hsa-mir-6857, hsa-mir-3150b, hsa-mir-625, hsa-mir-619, hsa-mir-548aa-2, hsa-mir-6774, hsa-mir-1284, hsa-mir-3142, hsa-mir-6834, hsa-mir-6124,
hsa-mir-6825, hsa-mir-6511a-1, hsa-mir-3613, hsa-mir-6804, hsa-mir-5000, hsa-mir-548k, hsa-mir-4658, hsa-mir-4295, hsa-mir-3692, hsa-mir-611, hsa-mir-6723, hsa-mir-6824, hsa-mir-644a, hsa-mir-6808, hsa-mir-6770-3, hsa-mir-1539, hsa-mir-941-3, hsa-mir-7706, hsa-mir-103a-1, hsa-mir-6838, hsa-mir-1293, hsa-mir-6746, hsa-mir-3912, hsa-mir-3116-1, hsa-mir-597,
hsa-mir-6719, hsa-mir-148b, hsa-mir-140, hsa-mir-500b, hsa-mir-6759, hsa-mir-548ah, hsa-mir-1343, hsa-mir-32, hsa-mir-550a-2, hsa-mir-6803, hsa-mir-1236, hsa-mir-4721, hsa-mir-4511, hsa-mir-6831, hsa-mir-99a, hsa-mir-142, hsa-mir-4317, hsa-mir-3653, hsa-mir-3667, hsa-mir-4745, hsa-mir-4263, hsa-mir-5001, hsa-mir-1268b, hsa-mir-92b, hsa-mir-6874,
hsa-mir-6735, hsa-mir-33a, hsa-mir-581, hsa-mir-612, hsa-mir-210, hsa-mir-877, hsa-mir-6868, hsa-mir-8066, hsa-mir-5581, hsa-mir-6511b-2, hsa-mir-4750, hsa-mir-4498, hsa-mir-6748, hsa-mir-6750, hsa-mir-4451, hsa-mir-6747, hsa-mir-1915, hsa-mir-621, hsa-mir-122, hsa-mir-6881, hsa-mir-6772, hsa-mir-3176, hsa-mir-30b, hsa-mir-6754, hsa-mir-188,
hsa-mir-1305, hsa-mir-29b-2, hsa-mir-3157, hsa-mir-6818, hsa-mir-5096, hsa-mir-6787, hsa-mir-4293, hsa-mir-1302-5, hsa-mir-6859-3, hsa-mir-378j, hsa-mir-361, hsa-mir-3915, hsa-mir-761, hsa-mir-7705, hsa-mir-1273f, hsa-mir-769, hsa-mir-6729, hsa-mir-624, hsa-mir-1277, hsa-mir-1303, hsa-mir-6836, hsa-mir-5088, hsa-mir-7106, hsa-mir-6780b, hsa-mir-6853,
hsa-mir-3198-2, hsa-mir-6769b, hsa-mir-93, hsa-mir-1322, hsa-mir-3691, hsa-mir-130b, hsa-mir-548f-5, hsa-mir-3666, hsa-mir-6813, hsa-let-7g, hsa-mir-6786, hsa-mir-3605, hsa-mir-1181, hsa-mir-614, hsa-mir-579, hsa-mir-5690, hsa-mir-940, hsa-mir-6889, hsa-mir-4517, hsa-mir-28, hsa-mir-4485, hsa-mir-5095, hsa-mir-6832, hsa-mir-6893, hsa-mir-15b,
hsa-mir-586, hsa-mir-3680-2, hsa-mir-1244-1, hsa-mir-641, hsa-mir-5009, hsa-mir-3177, hsa-mir-1266, hsa-mir-4254, hsa-mir-548n, hsa-mir-5702, hsa-mir-4731, hsa-mir-6769a, hsa-mir-6883, hsa-mir-1294, hsa-mir-4474, hsa-mir-4691, hsa-mir-7851, hsa-mir-6851, hsa-mir-5006, hsa-mir-4666a, hsa-mir-4766, hsa-mir-183, hsa-mir-423, hsa-mir-636, hsa-mir-29a,
hsa-mir-943, hsa-mir-3656, hsa-mir-2861, hsa-mir-4644, hsa-mir-548an, hsa-mir-3126, hsa-mir-640, hsa-mir-6514, hsa-mir-6737, hsa-mir-548c, hsa-mir-1255b-2, hsa-mir-186, hsa-mir-4753, hsa-mir-6778, hsa-mir-6766, hsa-mir-320a, hsa-mir-27a, hsa-mir-6732, hsa-mir-454, hsa-mir-1825, hsa-mir-589, hsa-mir-4326, hsa-mir-6894, hsa-mir-6850, hsa-mir-1273d,
hsa-mir-4653, hsa-mir-3941, hsa-mir-4479, hsa-mir-4258, hsa-mir-6793, hsa-mir-6809, hsa-let-7f-2, hsa-mir-1976, hsa-mir-3179-4, hsa-mir-591, hsa-mir-4422, hsa-mir-4680, hsa-mir-6758, hsa-mir-4448, hsa-mir-98, hsa-mir-3942, hsa-mir-3610, hsa-mir-3607, hsa-mir-6807, hsa-mir-553, hsa-mir-582, hsa-mir-6816, hsa-mir-941-5, hsa-mir-548u, hsa-mir-6739,
hsa-mir-5094, hsa-mir-3615, hsa-mir-6802, hsa-mir-30d, hsa-mir-532, hsa-mir-4688, hsa-mir-4292, hsa-mir-21, hsa-mir-3662, hsa-mir-1296, hsa-mir-4701, hsa-mir-623, hsa-mir-1307, hsa-mir-638, hsa-mir-1288, hsa-mir-5706, hsa-mir-502, hsa-mir-4525, hsa-mir-626, hsa-mir-3677, hsa-mir-6823, hsa-mir-7110, hsa-mir-3202-1, hsa-let-7d, hsa-mir-3193,
hsa-mir-6820, hsa-let-7a-2, hsa-mir-4748, hsa-mir-4771-2, hsa-mir-3132, hsa-mir-634, hsa-mir-6790, hsa-let-7f-1, hsa-mir-1233-2, hsa-mir-664b, hsa-mir-922, hsa-mir-7161, hsa-mir-6506, hsa-mir-425, hsa-mir-628, hsa-mir-6830, hsa-mir-558, hsa-mir-3611, hsa-mir-5047, hsa-mir-6800, hsa-mir-1306, hsa-mir-1292, hsa-mir-4797, hsa-mir-1226, hsa-mir-3680-1,
hsa-mir-6501, hsa-mir-103a-2, hsa-mir-939, hsa-mir-29b-1, hsa-mir-6775, hsa-mir-128-1, hsa-mir-6798
